Organism: Dictyostelium discoideum
Source: Gene Ontology annotations
Aspect: biological process
Evidence codes: IBA biological aspect of ancestor; IEA electronic annotation

Genes annotated directly (1):
- DDB_G0289587 (hypothetical protein): involved in, IEA; IBA

Further genes annotated to more specific terms (2):
rpa49, DDB_G0274953

GO term: transcription initiation at RNA polymerase I promoter
A transcription initiation process that takes place at a RNA polymerase I gene promoter. Ribosomal RNAs (rRNA) genes are transcribed by RNA polymerase I.
Identifier: GO:0006361
Synonyms: transcription initiation from Pol I promoter; transcription initiation from RNA polymerase I promoter
Parent terms: is a DNA-templated transcription initiation; part of transcription by RNA polymerase I
Child terms with annotated genes: RNA polymerase I preinitiation complex assembly (2)
